Organism: Mus musculus
Source: MSigDB 2026.2.Mm, Mammalian Phenotype Ontology

Members (16):
- Creb3l2 (cAMP responsive element binding protein 3-like 2)
- Fgf23 (fibroblast growth factor 23)
- Fgfr3 (fibroblast growth factor receptor 3)
- Gdf5 (growth differentiation factor 5)
- Gli2 (GLI-Kruppel family member GLI2)
- Gulo (gulonolactone (L-) oxidase)
- Irs1 (insulin receptor substrate 1)
- Msx2 (msh homeobox 2)
- Nlrp3 (NLR family, pyrin domain containing 3)
- Prg4 (proteoglycan 4 (megakaryocyte stimulating factor, articular superficial zone protein))
- Pthlh (parathyroid hormone-like peptide)
- Sik3 (SIK family kinase 3)
- Tbx15 (T-box 15)
- Ten1 (TEN1 telomerase capping complex subunit)
- Xylt1 (xylosyltransferase 1)
- Zfhx4 (zinc finger homeodomain 4)

Gene set: MP_DECREASED_CHONDROCYTE_NUMBER
fewer than normal numbers of polymorphic cells that form cartilage
Exact source: MP:0000167
